# TCFCP2L1 18555785 Chip-Seq ESCs Mouse

Organism: Mus musculus
Source: Enrichr library ChEA 2022
Set type: target genes near binding peaks of a transcription factor in ChIP experiments
Resource: https://maayanlab.cloud/chea3/

Genes (1513):
Exoc4 Cnga3 Spag16 Rd3 Dnpep Ajap1 Spata17 Rprm Dut Dclk2 Gsta3 Asb18 Exo1 Tpr Mrps14 Emilin3 Ank2 Baz2b Tmco1 Sdk1 Uggt1 Gc Crispld1 Tada1 Prpf40a
Anxa5 Atp1a1 Mbd5 Barhl1 Hjurp Ube2f Prrx1 Tbx19 Stk36 Dlgap4 Gorasp2 Col5a2 Pik3c2b Bend7 Kcna5 Trak2 Bpnt1 Cnih3 Ndst3 F11r Tnfsf4 Pcp4l1 Ttll11 Pitpnb Srp9
Tspan2 Pdc Pex14 Api5 Depdc7 Rgs18 Ngf Rnf24 Cdh22 Ccl20 Stau1 Fcer1g C1ql2 Pdcl3 Tmem183a Spata6 Cfh Tspan5 Aimp1 Il24 Zap70 Syt13 Chi3l1 Ptpn13 Slamf1
Syt17 Tlr2 Slc15a4 Pcsk9 Jag1 Frem2 Cd82 Pax3 Tshz2 Slc45a3 Rgs2 Pla2g4b Ddr2 Kcnk2 Wdfy1 Otud1 Nsl1 Rpe65 Arsj Prkacb Xirp2 Fn1 Ift54 Fmo2 Apbb1ip
Pid1 Rbm43 Marco Pmepa1 Vash2 Arhgap29 Acvr1 Serpinb12 Ptprc Pbx3 Erbb4 Tgfbrap1 Pfkfb3 Lpgat1 Rsu1 Ccdc91 Tmem182 Ndrg3 Lrrc4c Klhl20 St3gal3 Bank1 Fbxo36 Ppm1l Vcpip1
Ube2w Ndufa10 Sardh Palmd Blcap Gpatch2 Ehmt1 Sp5 Smox Trpc3 Ppp3ca Prim2 Rxra Fgf7 Nlgn1 Tmx4 Sox6 Cnih4 Slc10a6 Ehf Sumo1 Gpr52 Abi1 Farsb Ush2a
Fry Pou2f1 Ncoa2 Il1r2 Astn1 Pdlim5 Agfg1 Pgap1 Mrps28 Ptgs2 Scg2 Nav1 Gpr161 Rbms1 Wdr76 Foxa2 Ufm1 Cngb3 Egf Chst10 Ttll7 Gpr55 Traf6 Tns1 Gtsf1l
Rprd1b Ccdc32 Pak6 Hspd1 Sptlc3 Ppp2r5a Kcna3 Gpr158 Abhd12 Cab39 Cd244a Rgl1 Enpep Scn7a Caprin1 Cops5 Hipk3 Kctd18 Galnt13 Ola1 Mafb Pex5l Plxdc2 Commd7 Phf3
Ube2t Vma22 Rb1cc1 Npepl1 Stau2 Gls Rnf220 Camsap1 Gpd2 Cdc73 St7 Cops2 Il19 Zbtb37 Dusp12 Zzz3 Col9a1 F13b Itpkb Lypd1 Ikbke Nenf Slc9a2 Pign Mars2
Cdk15 Cntln Ngef Lmx1a Mme Nfkb1 Shox2 Pitx2 Rdh10 Slc19a2 Nckap5 Gata3 Raph1 Pde11a Lefty1 Rhbdd1 Ttc34 Hnrnpu Pld5 Rabgap1l Myog Creb1 Tnfsf18 Tanc1 Pigm
Fzd7 Rbm17 Dstyk Sec16b Hs6st1 Vamp3 Tnp1 Mn1 Dedd Cpa6 Npnt Slc1a2 Fsip1 Hivep3 Sun5 Lyrm2 Chd6 Cylc2 Pappa2 Spats2l Rpe Pld1 Wdr5 Elf3 Cacnb4
Zbtb10 Wdsub1 Arhgef10l Atp1a2 Cdk18 Ivns1abp Ano3 Lman2l Sycp2 Lancl1 Il18rap Cul3 Atrn Mreg Ptp4a1 Aptx Camk2n1 Mff Mertk Sell Nmt2 Cd48 Faf1 Fam20b Mr1
Lmo2 Itm2c Syt6 Map4k4 Adra1d Hmgb4 Ralyl Pdha2 Foxd2 Yme1l1 Rp1 Sp100 Gpr45 Nuf2 Kmo Snx7 Ptprj Snap25 Fbxo28 Cacybp Slc7a14 Hs2st1 Lmbrd1 Aldh9a1 Dkk2
Kcnb1 Sertad4 Carf Nek7 Dpt Usf1 Odf2l Banf2 Inpp1 Cdnf Ppox Trim44 Glul Paqr8 Shh Cog6 Rab23 Rev1 Esrrg Tasp1 Ihh Mapre1 Sdhc Fam124b Galk2
Prokr2 Pter Lrba Slc67a2 Cd2 Plekha6 Mael Stk17b Camk2d Serpinb8 Fcgr2b Phlpp1 Ttn Ankar Mdm4 Pard6b Cpne3 Ankrd50 Kcnj13 Zcchc7 Satb2 Pfn2 Slc24a3 Eif2d Sft2d2
Rngtt Tex10 Cd28 Rgs16 Usp40 Fnip2 Cacna1s Ak5 Inhbb Dgki Asxl1 Gclm Fbn1 Grik3 Hecw2 Pard3b Prox1 Ciao1 Pcmtd1 Eif3m Slc4a10 Lhx8 Atp2b4 Cachd1 Ube2e3
Arl5a Fbxw7 Vstm2l Nvl Eya2 Pkp4 Serpinb10 Timm17a Atp6v1h Srrm4 Tnni1 Arl6ip6 Ddx18 Pdcd1 Tbx15 Enah Slc19a3 Hao1 Fmn1 Ifi209 Vwc2l Atp8b4 Golim4 Fshb Nme7
Wdfy3 Dnmt3b Mfsd6 Klhdc8a Syf2 Scyl3 Stim2 Kcnip3 Plcb1 Syt14 Ubxn4 Upf2 Asb1 Rnf149 Lrrc57 Btbd3 Smyd3 Pou3f2 Tnnt2 Cstf3 Fhl2 Rpl34 Hsd17b7 Hey1 Sstr4
Gca Il20 Cr1l Commd9 Cxcr4 Col4a4 Ptpn14 Gpc1 Fam163a Ppp6c Cd93 Alkbh3 Tnr Igsf3 Grem1 Flrt3 Bzw1 Ccnl1 Neb Spocd1 Wdr64 Kcnj9 Dpyd Sel1l2 Rims1
Fcrla Cse1l Kif14 Micall2 Nmnat2 Armc3 Atp1a4 Pclo Blzf1 Ogfrl1 Csrp1 Ube2u Thbs1 Atp1b1 Mgst3 Pi15 Neurog2 Slc35f5 Fmnl2 Thnsl1 Il17a Kif26b Dnajc6 Artn Lad1
Pde5a Dock10 Slamf8 Atf6 P2ry1 Fabp2 Gli2 Itga4 Gigyf2 Ncs1 Tsga10 Rgs7 Dnm3 Vil1 Lrrc7 Celf2 Mkks Tram2 Man1a2 Teddm1a Lypd6b Rif1 Chmp4b Ly96 Nphs2
Pbx1 Kcnh7 B3galt2 Ahctf1 Ccdc73 Agap1 Lgr4 Mall Slc39a10 Ubr4 Mdh1b Slc25a33 Ptpn4 Ndufb3 Phf21a Kcnb2 Lin7c Adamts4 Rnpep Ism1 Ass1 Abcd3 Gdap2 Gdap1 Tiprl
Crb2 Ext2 Prex1 Eif4e Cga Pla2g4a Nek6 Cops8 Armc1 Fermt1 Ap1s3 Drc8 Lpar3 Mrps9 R3hdm1 Slc39a8 Pigr Lax1 Cep350 B3gnt7 B3galnt1 Tmem63a Traf5 Sall4 Tmem185b
Prdm16 Slco4c1 Qsox1 Stk39 Slc26a7 Boll Tgm3 Slc16a14 Pogk Nuak2 Pde1a Xpr1 Sox2 Cfhr1 Wdr26 Sclt1 Efhc1 Mpzl1 Ubr3 Creg1 Ufc1 Ntng1 Mettl8 Gtf3c4 Xrcc5
Spata3 Smg7 Fnbp1l Pip4k2a Cdh26 Pcsk2 Ankrd44 Lactb2 Fam168b Pdhx Gtf3c3 Lyplal1 Bcl2l11 Ppa2 Slc40a1 Uncx Tmem154 Atf3 Lct Trip12 Fibin Gpr37l1 Nfe2l2 Smarcal1 Itch
Clrn1 Mlph Clvs1 Elk4 Xkr9 Gapvd1 Pygb Zbtb41 Spopl Mstn Cth Insig2 Bcl2 Dner Papss1 Myoz2 Scrt2 Ralgapa2 Epc2 Pigc Zscan20 Chml Stk35 Sh3bp4 Ncstn
Zdbf2 Trpc4 Acvr2a Col25a1 Commd3 Arhgap11a Il1b Ino80d Tram1 Kcnh1 Col4a3 Bcl9 Il10 Serpinb11 Nfasc Tmem14a Abi2 Ptpn7 Prdm2 Nrp2 Gin1 Arl5b Ptgfr Aff3 Fggy
Qrfpr Tfpi Zbed6 Rgs4 Lrrc40 Dcaf6 Casz1 Usp8 Nr4a3 Hnmt Rnf2 Sohlh2 Actrt2 Rpl37a Lrrn2 Lmod1 Sema4c Gpr25 Stard7 Rbm46 Myl1 Cdc123 Fmo4 Ldlrad3 Inpp4a
Il1r1 Rcn1 Aven Smap1 Lamc2 Slc24a5 Susd4 Acoxl Apip Acvr1c Cobll1 Ano7 Tyrp1 Capn3 Uap1 Gpr176 Chgb Ncf2 C8b Uchl5 Npl Khdrbs2 Mmadhc Unc50 Nptx2
Zmynd8 Kif5c Fmn2 Srp14 Xkr4 Cdh20 Sh3gl2 Rrp15 Imp4 Prkcq Acbd6 Plcl1 Wnt4 St18 Cxxc4 Plekhm3 Srgap2 Pcdh18 Tmem212 Cxcl12 Lrrc52 Dsel Camk1g Gpr149 Hmcn1
Rpl31 Dtwd1 Fam107b Ptpra Lin9 Clasp1 Stam2 Prelp Galnt3 Slamf7 Fmod Cd84 Apcs Snrpe Cacna1e Dpp10 Tnfrsf11a Ccdc150 Kdm4c Lgr6 Tatdn3 Ryr3 Fmo3 Arhgap24 Dbi
Lefty2 Bcl2l1 Prg4 Pla2r1 B3gat2 Sned1 Cdc42bpa Slamf9 Jun Icos Tnik Cwc22 Olfml2b Slc38a11 Tmem163 Syt2 Cpxm1 Degs1 Adipor1 Pax1 Prkra Inpp5d Acbd3 Dennd1b Slamf6
Igsf10 Spry1 Ralgps1 Ly75 Trpa1 Ntng2 Dlx2 Tmem37 Mpped2 Tm4sf1 Igfbp5 Tpd52 Pamr1 Adar Slco5a1 Acadl Nat10 Lrrc69 Camta1 Tsn Zfhx4 Setx Mc3r Ghsr Frmd3
Rabif Stx16 Bmp7 Slc39a12 Adamtsl1 Serpinb13 Gpr107 Actr3 Rere Tlr5 Il1rl1 Vav2 Steap3 Cep152 Pag1 Mtx2 Arfgap2 Cd55 Rwdd3 Kcnn3 Spata16 Pik3r3 Nhej1 Chrna4 Unc80
Cytip Ctnnbl1 Macrod2 Psen2 Arhgap21 Tmem53 Ccdc34 Mcm6 Sccpdh Tlk1 Lhx3 Bbox1 Spred1 Plxna2 Zranb3 Grem2 Zcchc2 Usp21 Mcm3 Kcnj10 Yod1 Adora1 Xcl1 Pigk Kdm5b
Dnajc24 Gbx2 Abca4 Qser1 Slc5a12 Casq1 Dhx36 Dnajc1 Slc25a24 Ralgps2 Sox17 Csrnp3 Ikzf2 Parp1 Zc3h11a Eif5b Prdm14 Dhx9 Crb1 Siah2 Nab1 Sulf2 Cds2 Iffo2 Msrb2
Sox13 Mllt10 Slc4a11 Nr5a2 Ndst4 Ctla4 Slc7a11 Myo3b Dcaf8 Ccdc141 Ccnt2 Arhgap40 Lmo4 Cenpf Dytn Sla2 Mkln1 Kcnq2 Wls Vamp4 Dmrta1 Tox2 Fam117b Ppp1r15b Kcnt1
Uxs1 B4galt5 Itga8 Epha4 Dnajc10 Lrriq3 Bhlhe23 Phlda3 Rap2b Phc3 Rps6kc1 Chd1l Lhx4 Ptprt Rgs8 Prkaa2 Cyb5r1 Mettl13 Sntg1 Antxr1 Cbln4 Dab1 Ccdc3 Serpinb7 Il1rl2
Gjb5 Tsc22d2 Rnasel Vps4b Tdrd5 Aqr Ptpn18 Oprk1 Itgb6 Zmym4 Usp6nl Psmf1 Stx6 Chit1 Twist2 Ints7 Sema6d Postn Kiss1 Cux1 Optc Ptbp2 Stat1 Slc30a10 Cacna1b
Zc3h15 Myo3a Dpp4 Bfsp1 Cnst Spp2 Otor Ebf4 Actr1b Slc23a2 Lmx1b Cd34 Rgs20 Rassf2 Spag17 Foxo1 Jph1 Abo Copa Nup214 Esf1 Dusp2 Slc30a1 Ankrd45 Dusp23
Ptx3 Kif21b Jazf1 Gal3st2 Nhlrc3 Rbm38 Tacr3 Nhlh1 Cds1 Klhdc7a Tor1aip2 Pkia Qtman Dhx35 Tor3a Soat1 Kcnd3 Ptma Ccdc93 Ttll4 Tsen15 Cd46 St6galnac3 Prmt6 Golt1a
Dst Cep170 Selp Vapb Magi3 Sgms2 Hsfy2 Fcer1a Psapl1 Sf3b1 Plcg1 Nppc Kctd3 Mark1 Sfmbt2 Ambra1 Raly Nucks1 Casp8 Arhgef4 Dstn Fastkd2 Bhlhe22 Scn3a Adad1
Dars2 Cd44 Ddit4l Rbbp5 Vangl1 Stat4 Bend6 Dusp10 F5 Tcf15 Arl4c Mrpl15 Ino80 Mmp16 Gad2 Wdr75 Fam135a Rapgef1 Cmklr1 Serpinc1 Fsd1l Angptl1 Phactr3 S1pr1 Gfra4
Myoc Kcne4 Lime1 Plekha3 Manba Fat4 Alx4 Fjx1 Tmeff2 Atp9a Matn1 Chst1 Runx3 Cyp20a1 Ndufs1 Csnk2a1 Cubn Npbwr1 Prpf18 Als2 Pax8 Gabrg3 Pfkfb2 Tmcc2 Cdh19
Tas1r2 Rc3h1 Ephx1 Nit1 Ralb Adam12 Dis3l2 Kdsr Rrs1 Arhgap30 Insm1 Pam Cox5b Scn9a Slc25a12 Ptger3 Rad23b Fgfr2 Chd7 Plcb4 Ddah1 Vangl2 Rin2 Negr1 Plekhb2
Mab21l1 Rnd3 Edn3 Neurod1 Cryz Rab3gap1 Irs1 Dgkd Ddx59 Lef1 Pdyn Rcsd1 Col24a1 Top1 Gtf2ird1 Sphkap Ppp1r1c Klf7 Uck2 Ehd4 Npy2r Nup35 Fmo1 Chn1 Cntn2
Pkp1 Nbea Raver2 Fam178b Etnk2 Garnl3 Lrp2 Vsig8 Map3k7 B3galt1 Fam72a Cd247 Gpcpd1 Ccdc121 Bard1 En1 Fnbp1 Tmem131 Edn2 Aim2 Capn2 Lrp1b Atg16l1 Slc44a3 Elf5
Cdh4 Edem3 Vim Dync1i2 Mgst2 Bdnf Pmp2 Pou3f1 Svep1 Kif18a Mpp4 Nxt1 Btg2 Susd1 Trim33 Mixl1 Penk Sulf1 Rasal2 Nbeal1 Capn8 Ier5 Mbnl1 Lamb3 Usp50
Rasgrp1 Gatm Sirpa Pecr F3 Thsd7b Ctse Smyd2 Phf20 Rapgef4 Mlf1 Fcamr Nup160 Dynlrb2 Col5a1 Camk1d Pth2r Itln1 Cacnb2 Fzd5 Mecom Slc45a1 Ica1l Adam23 Tnn
Bche Usp12 Arl8a Muc15 Unc5c Frmd5 Polr3k Gulp1 Itih5 Tpp2 Glrx2 Kif1b Chst14 Pdp1 Nr4a2 Cspp1 Tmem87b Nkx2-4 Mga Lrig2 Nckap1 Ctnnd1 Xrn2 Prdx6 Atic
Gpr88 Armc9 Abl2 Galnt5 Sele Akt3 Gpr155 Gorab Chrm4 Tet2 Batf3 Afg2a Klhl12 Kynu Dab2ip St6galnac5 Bmp2 Cdh7 Rag2 Uhmk1 Pla2g4e Arfgef1 Pms1 Cbfa2t2 Mpz
Cadm3 Nfatc2 Sp3 Calcrl Glis1 Nxph2 Olfm1 Ankrd16 Enkur Kcnj3 Eya1 Mpdz Ctso Pkhd1 Emcn Rpl7 Aspm Wnt10a Ncoa3 Arid5a Adcy10 Kifap3 Hhat Rassf5 Lbr
Sp140 Pde4b Slc20a1 Fhdc1 Abcb6 Pcdh10 Iqcj Col19a1 Angptl2 Rrbp1 Apobec4 Sephs1 Bach2 Rragc Serpinb2 Cr2 Mogat1 Tmem68 Rgs3 St8sia6 Sestd1 Prex2 Ptpn1 Adnp Serpine2
Tmem81 Fam171a1 Osbpl6 Hnf4g Tmem177 Rxrg Mgat4a Mapkapk2 Ipo9 Pex19 Bmpr2 Aox1 Cpvl Ada Tagln2 Nek2 Hlx Sgpp2 Wt1 Grb14 Trafd1 Serpinb5 Elovl6 Nos1ap Nsun6
Cps1 Rcor3 Tbc1d2 Npas2 Arpc5 Pax6 Mgat5 Tgfb2 Ildr2 Atf2 Slc12a1 Tmem70 Tcea1 Ptpru Chac1 Cdan1 Tmem9 Rfx8 Ccnyl1 Rab3gap2 Gpr39 Snrpb2 Snx16 Meis2 Nostrin
Jph2 Dclk1 Echdc3 Src Mybph Cst7 Slc4a3 Bcas1 Lhx9 Arhgap15 Slc2a10 Creg2 Lamc1 Pikfyve Kcna4 Rgs13 Ppp1r12b Angel2 Usp20 Nebl Eif2s2 Upp2 Tcp11l1 Cdca7 Tbc1d8
Slc9a4 Fam78b Arhgef16 Ubr1 Bend5 Stk25 Kcng1 Kif1a Gpa33 Rps6ka1 Hdac4 Hspe1 Tbl1xr1 Avpr1b Dtl Dapl1 Slc26a9 Slc44a5 Lgsn Cnr1 Dhrs9 Errfi1 Myo1b Anapc1 Sergef
Lonrf2 Frmd4a Cnnm3 Cox7b2 Cttnbp2nl Terf1 Trim2 Ttbk2 Hibch Elp4 Kif16b Lemd1 Kcnq5 Lpar1 Pm20d1 Il12a Dyrk3 Slc41a1 Rnf152 Cenpl Zhx3 Shisa4 Col3a1 Abtb2 Maml3
Med27 Igfbp2 Lypd6 Trpm8 Prr5l Acmsd Sdccag8 Bms1 Rgs1 Abca12 Crp Hnrnpa3 Tspan18 Fign Rapgef2 Creb3l1 Cst3 Atp6v1g3 Dok5 Rab17 Asnsd1 Kcnt2 Mapkap1 Dpp6 Ppfia4
Tnni3k Wipf1 Nck2 Fam174a Zbtb43 Zeb2 C1ql3 Trpm7 Taf3 Dmrtb1 Msc Dtd1 Dennd1a Synpo2 Sgk3 St8sia4 Sctr Lrrfip1 Ppip5k2 Rgs5 Zfp64 Stradb Ggta1 Cyp7b1 Atp11b
Fndc3b Slitrk3 Tmem38b Irf6 Nkx2-2 Vav3 Tgm2 Otos Bmpr1b Farp2 Ppp1r16b Barhl2 Ugcg

Study: PMID:18555785
